Organism: Homo sapiens
Source: Harmonizome dataset DisGeNET Gene-Disease Associations
Set type: disease
Association: gene-disease associations curated from genetic association studies
Measurement: genetic association by data aggregation from genome-wide association and other genetic association studies

Genes (36):
- CRYBB2 (crystallin beta B2)
- WRN (WRN RecQ like helicase)
- ELANE (elastase, neutrophil expressed)
- PRDX6 (peroxiredoxin 6)
- SCAPER (S-phase cyclin A associated protein in the ER)
- EPHA2 (EPH receptor A2)
- WFS1 (wolframin ER transmembrane glycoprotein)
- CRYGD (crystallin gamma D)
- GSTP1 (glutathione S-transferase pi 1)
- RNF149 (ring finger protein 149)
- CRYBA2 (crystallin beta A2)
- CRYGC (crystallin gamma C)
- NHS (NHS actin remodeling regulator)
- MIP (major intrinsic protein of lens fiber)
- FTL (ferritin light chain)
- FYCO1 (FYVE and coiled-coil domain autophagy adaptor 1)
- GJA8 (gap junction protein alpha 8)
- BLM (BLM RecQ like helicase)
- HSF4 (heat shock transcription factor 4)
- IRF1 (interferon regulatory factor 1)
- UNC45B (unc-45 myosin chaperone B)
- ERCC6 (ERCC excision repair 6, chromatin remodeling factor)
- CRYAA (crystallin alpha A)
- CRYBA1 (crystallin beta A1)
- SLC11A2 (solute carrier family 11 member 2)
- TGM2 (transglutaminase 2)
- CRYBB3 (crystallin beta B3)
- CHMP4B (charged multivesicular body protein 4B)
- GSTO2 (glutathione S-transferase omega 2)
- CFAP410 (cilia and flagella associated protein 410)
- BFSP1 (beaded filament structural protein 1)
- GJA3 (gap junction protein alpha 3)
- LMNA (lamin A/C)
- FTO (FTO alpha-ketoglutarate dependent dioxygenase)
- CRYAB (crystallin alpha B)
- CRYBB1 (crystallin beta B1)

Gene set: Nuclear Cataract
A nuclear cataract is an opacity or clouding that develops in the lens nucleus. That is, a nuclear cataract is one that is located in the center of the lens. The nucleus tends to darken changing from clear to yellow and sometimes brown. (Human Phenotype Ontology, HP_0100018)
Link: https://www.disgenet.org/browser/0/1/0/C0392557
